Organism: Homo sapiens
Source: Probes & Drugs

Targets (4):
- ADRB3 (adrenoceptor beta 3): cellular pActivity 8.86
- CYP2D6 (cytochrome P450 family 2 subfamily D member 6 (gene/pseudogene)): biochemical pActivity 4.1
- KCNH2 (potassium voltage-gated channel subfamily H member 2): biochemical pActivity 5.21
- SLC6A4 (solute carrier family 6 member 4): cellular pActivity 6.38

Compound: PD191597
